# trachea inflammation

Organism: Mus musculus
Source: Mouse Genome Informatics, Mammalian Phenotype annotations of single-gene genotypes

local accumulation of fluid, plasma proteins, and leukocytes in the trachea

Genes whose perturbation gives this phenotype (2):
- Plau (plasminogen activator, urokinase): Plau<tm1.1Bug>/Plau<tm1.1Bug> PMID:20466854; Plau<tm1Mlg>/Plau<tm1Mlg> PMID:20466854
- Plaur (plasminogen activator, urokinase receptor): Plaur<tm1Jld>/Plaur<tm1Jld> PMID:20466854

Identifier: MP:0013498
Synonyms: tracheal inflammation; tracheitis
Parent terms: is a respiratory system inflammation
